Phenotype: poor arterial differentiation
Species: Mus musculus
Database: Mouse Genome Informatics, Mammalian Phenotype annotations of single-gene genotypes
Description: failure of or inadequate acquisition of the characteristics and/or functions of the arteries
Identifier: MP:0000262
Parent terms: is a abnormal artery development

Genes whose perturbation gives this phenotype (6):
- Acvrl1 (activin A receptor, type II-like 1): Acvrl1<tm1Dgen>/Acvrl1<tm1Dgen> PMID:22783020
- Tmem100 (transmembrane protein 100): Tmem100<tm1.1Ysai>/Tmem100<tm1.1Ysai> PMID:22783020
- Mib1 (MIB E3 ubiquitin protein ligase 1): Mib1<tm1Kong>/Mib1<tm1Kong> PMID:16000382
- Notch3 (notch 3): Notch3<tm1Grid>/Notch3<tm1Grid> PMID:15545631
- Cxcl12 (C-X-C motif chemokine ligand 12): Cxcl12<tm1Tng>/Cxcl12<tm1Tng> PMID:23395391
- Cxcr4 (C-X-C motif chemokine receptor 4): Cxcr4<tm1Tng>/Cxcr4<tm1Tng> PMID:23395391
